Organism: Homo sapiens
Source: Harmonizome dataset GO Molecular Function Annotations 2015
Set type: molecular function

Genes (15):
- TAF7 (TATA-box binding protein associated factor 7)
- TOB2 (transducer of ERBB2, 2)
- MED16 (mediator complex subunit 16)
- RXRA (retinoid X receptor alpha)
- MED1 (mediator complex subunit 1)
- MED14 (mediator complex subunit 14)
- SNW1 (SNW domain containing 1)
- MED17 (mediator complex subunit 17)
- MED24 (mediator complex subunit 24)
- MED13 (mediator complex subunit 13)
- MED4 (mediator complex subunit 4)
- MED30 (mediator complex subunit 30)
- THRAP3 (thyroid hormone receptor associated protein 3)
- TAF11 (TATA-box binding protein associated factor 11)
- MED12 (mediator complex subunit 12)

Set: vitamin d receptor binding
Interacting selectively and non-covalently with the vitamin D receptor, a nuclear receptor that mediates the action of vitamin D by binding DNA and controlling the transcription of hormone-sensitive genes. (Gene Ontology, GO_0042809)
Link: http://amigo.geneontology.org/amigo/term/GO:0042809
